Organism: Mus musculus
Source: miEAA, miRTarBase mature

microRNAs (8):
- mmu-miR-129-5p
- mmu-miR-136-5p
- mmu-miR-1a-3p
- mmu-miR-206-3p
- mmu-miR-297a-5p
- mmu-miR-362-5p
- mmu-miR-3969
- mmu-miR-7b-5p

microRNA set: Tgoln1
